Phenotype: abnormal liver iron level
Species: Mus musculus
Database: Mouse Genome Informatics, Mammalian Phenotype annotations of single-gene genotypes
Description: anomaly in the amount of iron present in the liver tissue
Identifier: MP:0008738
Synonyms: abnormal hepatic iron level; abnormal hepatic iron load; abnormal liver iron load
Parent terms: is a abnormal liver morphology; is a abnormal iron level
Child terms with annotated genes: decreased liver iron level (10); increased liver iron level (29)

Genes whose perturbation gives this phenotype (2):
- Ndfip2 (Nedd4 family interacting protein 2): Ndfip2<tm1a(EUCOMM)Hmgu>/Ndfip2<tm1a(EUCOMM)Hmgu> PMID:27048792
- Slc39a2 (solute carrier family 39 (zinc transporter), member 2): Slc39a2<tm1Gka>/Slc39a2<tm1Gka> PMID:17506078

Further genes annotated to more specific terms (35):
Add2, Ank1, Bcs1l, Cckbr, Cp, Cybrd1, Epb41, Fbxl5, Fdxr, Ftl1, Glmp, Gt(ROSA)26Sor, Hamp, Hbb, Hfe, Hjv, Hk1, Hyal2, Ireb2, Klf1, Ltf, Nfe2l2, Prkag1, Slc11a2, Slc25a28,
Slc31a1, Slc40a1, Slc48a1, Spta1, Steap3, Tet1, Tfr2, Tfrc, Tmprss6, Trib1
